Organism: Caenorhabditis elegans
Source: TransmiR v3, ChIP-seq

Level 1: binding at a predicted promoter (4):
cel-mir-239a, cel-mir-249, cel-mir-356a, cel-mir-52

Level 2: binding at a promoter supported by high-throughput data (1):
- cel-mir-2215

Transcription factor: ash-2 (B30.2/SPRY domain-containing protein;Set1/Ash2 histone methyltransferase complex subunit ash-2)
